Organism: Homo sapiens
Source: miEAA, GO Annotations indirect mature

microRNAs (7):
- hsa-miR-183-3p
- hsa-miR-4280
- hsa-miR-4302
- hsa-miR-4452
- hsa-miR-4635
- hsa-miR-4697-3p
- hsa-miR-6733-3p

microRNA set: manchette assembly (GO:1905198)
